positive regulation of protein monoubiquitination (GO:1902527)
Rattus norvegicus, miEAA, GO Annotations indirect mature

microRNAs (1):
rno-miR-378a-3p
